Organism: Rattus norvegicus
Source: Reactome, Enrichment Map gene sets
Note: members projected from human orthologs

Genes (6):
- Cyp26a1 (cytochrome P450, family 26, subfamily a, polypeptide 1)
- Cyp2r1 (cytochrome P450, family 2, subfamily r, polypeptide 1)
- Cyp26b1 (cytochrome P450, family 26, subfamily b, polypeptide 1)
- Cyp24a1 (cytochrome P450, family 24, subfamily a, polypeptide 1)
- Cyp26c1 (cytochrome P450, family 26, subfamily C, polypeptide 1)
- Cyp27b1 (cytochrome P450, family 27, subfamily b, polypeptide 1)

Pathway: Vitamins
Identifier: 10185157
